Organism: Rattus norvegicus
Source: Alliance of Genome Resources disease annotations
Evidence codes: IEA electronic annotation

Associated genes (1):
- Tfap2b (transcription factor AP-2 beta): implicated via orthology, IEA based on TFAP2B (Hsa), Tfap2b (Mmu)

Disease: Char syndrome
A patent ductus arteriosus with facial dysmorphism and abnormal fifth digits.
Identifier: DOID:0060563
Synonyms: CHAR; Patent Ductus Arteriosus With Facial Dysmorphism And Abnormal Fifth Digits
Parent terms: is a patent ductus arteriosus; is a syndrome; is a Multiple Abnormalities
